TGBC1TKB
Homo sapiens, Harmonizome dataset COSMIC Cell Line Gene CNV Profiles

A immortal human cell line cell that has the characteristics: Japanese gallbadder carcinoma metastated to lymph node from the same patient of TGBC2TKB. Cell growth is slow. (Cell Line Ontology, CLO_0050019)

Set type: cell line
Association: gene-cell line associations by copy number variation of gene across cell lines
Measurement: copy number variation by microarray

Low copy number (46):
- LOC649330
- HNRNPCL1 (heterogeneous nuclear ribonucleoprotein C like 1)
- PRAMEF11 (PRAME family member 11)
- PRAMEF1 (PRAME family member 1)
- ULK4P1 (ULK4 pseudogene 1)
- ARAP2 (ArfGAP with RhoGAP domain, ankyrin repeat and PH domain 2)
- TMPRSS15 (transmembrane serine protease 15)
- CHODL (chondrolectin)
- SAMSN1 (SAM domain, SH3 domain and nuclear localization signals 1)
- USP25 (ubiquitin specific peptidase 25)
- ANKRD20A11P (ankyrin repeat domain 20 family member A11, pseudogene)
- ABCC13 (ATP binding cassette subfamily C member 13 (pseudogene))
- LINC03147 (long independently transcribed non-coding RNA 3147)
- POTED (POTE ankyrin domain family member D)
- MIR125B2 (microRNA 125b-2)
- C21orf91-OT1 (C21orf91 overlapping transcript 1)
- HSPA13 (heat shock protein family A (Hsp70) member 13)
- C21orf91 (chromosome 21 open reading frame 91)
- MIR99A (microRNA 99a)
- MIRLET7C (microRNA let-7c)
- BTG3 (BTG anti-proliferation factor 3)
- RBM11 (RNA binding motif protein 11)
- SAMSN1-AS1 (SAMSN1 antisense RNA 1)
- LOC388813
- LINC01549 (long independently transcribed non-coding RNA 1549)
- CXADR (CXADR cell adhesion molecule)
- LIPI (lipase I)
- NRIP1 (nuclear receptor interacting protein 1)
- SNORD74 (small nucleolar RNA, C/D box 74)
- GOLGA8CP (golgin A8 family member C, pseudogene)
- GOLGA6L6 (golgin A6 family like 6 (gene/pseudogene))
- HERC2P7 (HERC2 pseudogene 7)
- NF1P2 (neurofibromin 1 pseudogene 2)
- NBEAP1 (neurobeachin pseudogene 1)
- POTEB (POTE ankyrin domain family member B)
- HERC2P3 (HERC2 pseudogene 3)
- OR52N5 (olfactory receptor family 52 subfamily N member 5)
- ZNF737 (zinc finger protein 737)
- ZNF826P (zinc finger protein 826, pseudogene)
- GSTTP2 (glutathione S-transferase theta pseudogene 2)
- GSTT1 (glutathione S-transferase theta 1)
- LOC391322 (D-dopachrome tautomerase-like)
- PSG4 (pregnancy specific beta-1-glycoprotein 4)
- LOC284344 (uncharacterized LOC284344)
- CES1P1 (carboxylesterase 1 pseudogene 1)
- OR52N1 (olfactory receptor family 52 subfamily N member 1)
